Set: MPT_INCREASED_HEPATIC_HEMANGIOMA_INCIDENCE
Species: Mus musculus
Database: MSigDB 2026.2.Mm, tumour phenotype ontology
Description: greater than the expected number of a benign tumor characterized by blood-filled spaces lined by benign endothelial cells in the liver, occurring in a specific population in a given time period
Exact source: MP:0002047

Members (5):
- Fbxo4 (F-box protein 4)
- Gnmt (glycine N-methyltransferase)
- Tsc1 (TSC complex subunit 1)
- Tsc2 (TSC complex subunit 2)
- Vhl (von Hippel-Lindau tumor suppressor)
